JNK2 messenger RNA (JNK2 mRNA)
Therapeutic Target Database, literature-reported target

Gene: MAPK9
Synonyms: Stress-activated protein kinase 1a (mRNA); SAPK1a (mRNA); PRKM9 (mRNA); Mitogen-activated protein kinase 9 (mRNA); Mitogen-activated protein kinase 8-interacting protein 2 (mRNA); MAPK 9 (mRNA); MAP kinase 9 (mRNA); Jun-N-terminal kinase 2 (mRNA); JNK-interacting protein 2 (mRNA); JNK-55 (mRNA); JNK MAP kinase scaffold protein 2 (mRNA); JIP-2 (mRNA); Islet-brain-2 (mRNA); IB-2 (mRNA); C-jun-amino-terminal kinase interacting protein 2 (mRNA); C-Jun N-terminal kinase 2 (mRNA)
Class: mRNA target
EC number: EC 2.7.11.24
Function: Extracellular stimuli such as proinflammatory cytokines or physical stress stimulate the stress-activated protein kinase/c-Jun N-terminal kinase (SAP/JNK) signaling pathway. In this cascade, two dual specificity kinases MAP2K4/MKK4 and MAP2K7/MKK7 phosphorylate and activate MAPK9/JNK2. In turn, MAPK9/JNK2 phosphorylates a number of transcription factors, primarily components of AP-1 such as JUN and ATF2 and thus regulates AP-1 transcriptional activity. In response to oxidative or ribotoxic stresses, inhibits rRNA synthesis by phosphorylating and inactivating the RNA polymerase 1-specific transcription initiation factor RRN3. Promotes stressed cell apoptosis by phosphorylating key regulatory factors including TP53 and YAP1. In T-cells, MAPK8 and MAPK9 are required for polarized differentiation of T-helper cells into Th1 cells. Upon T-cell receptor (TCR) stimulation, is activated by CARMA1, BCL10, MAP2K7 and MAP3K7/TAK1 to regulate JUN protein levels. Plays an important role in the osmotic stress-induced epithelial tight-junctions disruption. When activated, promotes beta-catenin/CTNNB1 degradation and inhibits the canonical Wnt signaling pathway. Participates also in neurite growth in spiral ganglion neurons. Phosphorylates the CLOCK-ARNTL/BMAL1 heterodimer and plays a role in the regulation of the circadian clock. Phosphorylates POU5F1, which results in the inhibition of POU5F1's transcriptional activity and enhances its proteosomal degradation. Serine/threonine-protein kinase involved in various processes such as cell proliferation, differentiation, migration, transformation and programmed cell death.

Drugs by highest clinical status
Investigative: ISIS 18078; N-(4-amino-6-butoxy-5-cyanopyridin-2-yl)acetamide (inhibitor); AC1LG8KT (inhibitor); Aminopyridine deriv. 2 (inhibitor); IN-1166 (inhibitor); N-(4-amino-5-cyano-6-ethoxypyridin-2-yl)acetamide (inhibitor); JNK-IN-8 (inhibitor); AS-601245 (inhibitor); N-(4-amino-5-cyano-6-phenylpyridin-2-yl)acetamide (inhibitor)
